# proton transmembrane transporter activity

Organism: Homo sapiens
Source: Harmonizome dataset GO Molecular Function Annotations 2025
Set type: molecular function
Association: gene-molecular function associations from curated gene annotations
Measurement: association by literature curation

Genes (42):
- ATP6V1E2 (ATPase H+ transporting V1 subunit E2)
- ATP6V1F (ATPase H+ transporting V1 subunit F)
- ATP6V1C2 (ATPase H+ transporting V1 subunit C2)
- CTNS (cystinosin, lysosomal cystine transporter)
- SLC11A2 (solute carrier family 11 member 2)
- UCP2 (uncoupling protein 2)
- SLC25A4 (solute carrier family 25 member 4)
- ATP5MC1 (ATP synthase membrane subunit c locus 1)
- SLC25A27 (solute carrier family 25 member 27)
- DMAC2L (distal membrane arm assembly component 2 like)
- SLC18A3 (solute carrier family 18 member A3)
- ATP6V0E2 (ATPase H+ transporting V0 subunit e2)
- UCP1 (uncoupling protein 1)
- OTOP1 (otopetrin 1)
- SLC11A1 (solute carrier family 11 member 1)
- SLC47A2 (solute carrier family 47 member 2)
- ATP6V1A (ATPase H+ transporting V1 subunit A)
- SLC4A11 (solute carrier family 4 member 11)
- ATP6V1G2 (ATPase H+ transporting V1 subunit G2)
- SLC18A1 (solute carrier family 18 member A1)
- SLC18A2 (solute carrier family 18 member A2)
- ATP6V1G1 (ATPase H+ transporting V1 subunit G1)
- SLC18B1 (solute carrier family 18 member B1)
- ATP6V1G3 (ATPase H+ transporting V1 subunit G3)
- OTOP3 (otopetrin 3)
- ATP6V0E1 (ATPase H+ transporting V0 subunit e1)
- SLC46A1 (solute carrier family 46 member 1)
- OTOP2 (otopetrin 2)
- SLC47A1 (solute carrier family 47 member 1)
- ATP5F1B (ATP synthase F1 subunit beta)
- TMEM175 (transmembrane protein 175)
- STING1 (stimulator of interferon response cGAMP interactor 1)
- ATP6V1B2 (ATPase H+ transporting V1 subunit B2)
- NOX5 (NADPH oxidase 5)
- SLC25A14 (solute carrier family 25 member 14)
- SLC25A12 (solute carrier family 25 member 12)
- ATP6V1C1 (ATPase H+ transporting V1 subunit C1)
- SLC25A13 (solute carrier family 25 member 13)
- ATP6V1E1 (ATPase H+ transporting V1 subunit E1)
- SLC32A1 (solute carrier family 32 member 1)
- ATP6V1B1 (ATPase H+ transporting V1 subunit B1)
- UCP3 (uncoupling protein 3)

Link: http://amigo.geneontology.org/amigo/term/GO:0015078
